Structure: lens peripheral outer cortex
Species: Mus musculus
Database: Alliance of Genome Resources curated wild-type expression
Identifier: EMAPA:38274
Parent terms: part of lens outer cortex
Aspect: anatomical structure

Genes expressed here (5):
- Aqp3 (aquaporin 3): (TS24, immunohistochemistry) PMID:38354944; (TS28, immunohistochemistry) PMID:38354944; 1 more
- Aqp5 (aquaporin 5): (TS28, immunohistochemistry) PMID:38354944
- Mip (major intrinsic protein of lens fiber): (TS28, immunohistochemistry) PMID:38354944
- Piezo2 (piezo-type mechanosensitive ion channel component 2): (TS28, immunohistochemistry) PMID:42628829; (TS24, immunohistochemistry) PMID:42628829
- Piezo1 (piezo-type mechanosensitive ion channel component 1): (TS24, immunohistochemistry) PMID:42628829; (TS28, immunohistochemistry) PMID:42628829
